# selective pituitary thyroid hormone resistance

Organism: Homo sapiens
Source: Alliance of Genome Resources disease annotations
Evidence codes: IAGP association of genotype and phenotype

A hyperthyroidism characterized by mild to moderate hyperthyroidism, impaired pituitary response to thyroid hormone, elevated levels of thyroid hormone, and association with thyrotoxic features that has material basis in heterozygous mutation in the THRB gene on chromosome 3p24.2.

Associated genes (1):
- THRB (thyroid hormone receptor beta): implicated, IAGP

Identifier: DOID:0111374
Synonyms: familial hyperthyroidism due to inappropriate thyrotropin secretion; pituitary resistance to thyroid hormone; PRTH; selective pituitary resistance to thyroid hormone
Parent terms: is a autosomal dominant disease; is a hyperthyroidism
